Organism: Homo sapiens
Source: Enrichr library DisGeNET
Set type: genes associated with a disease
Resource: https://www.disgenet.org

Genes (437):
SSTR2, SMAD4, NTHL1, FCGR3B, LINC01194, LMO4, NFKB1, CAMKMT, CD163, SFRP4, CHEK2, CD34, FGFR1, KRAS, APOA1, JAK1, PIK3CD, MTOR, MSH3, TNC, CTNNB1, BCR, MEG3, SP100, RB1,
TIMP2, IGF2BP1, CA9, VCAN, HOXA7, BRCA1, TP53, PLAUR, LARGE1, RALBP1, NF2, PRL, SDHD, GNRH1, NDRG2, CRYAB, CD69, MMP25, BSG, TSC1, TCN2, SOAT1, MDM4, CXCR4, RASSF1,
PDCD1, SOD3, RFC1, ZNF197, ARHGAP24, CCL2, PRLR, CBLL2, CD55, SMARCE1, HPGDS, ERCC2, CDKN2C, ITGA3, PLA2G6, HIF1A, ESR1, PGF, DCC, SPARC, EBI3, PGR, PLA2G7, H19, ACKR3,
EPO, SGK1, FAP, IGFBP2, ABCC5, FGFR4, IGF1, HLA-DQB1, GSTM1, CD68, MCM3, CD81, CETN3, RBM45, PTPRC, STAT6, ERBB2, CCM2, MAFK, ANPEP, JAK2, S100A1, DNMT1, DPP9, BIRC5,
CD70, IGFBP5, LAMTOR1, MIR34A, EXOSC3, EGF, HGF, IGF1R, SST, CLTCL1, RAC1, CSF3, CD44, KLF4, PRAP1, PPP3CA, TNKS, YY1, EEF1E1, MSN, MDM2, CSTB, SMARCA1, DEFB1, STAT3,
CLDN1, ALPL, OGN, PLG, MAPK3, CST3, XRCC1, PTPRJ, AR, CDH1, MCM6, PRDM2, CALCA, PDGFRA, FBLN1, TERT, IGFBP6, GSTT1, IL13, SERPINE1, ENG, FAT3, BCL2, COL5A1, MB,
EDNRB, PRKCD, RAD54L, FGF9, TIMP3, TRAF7, TGM2, PLA2G1B, COX8A, DNM1L, PCNA, CTSB, TAT, SRRM2, CSF2, TPPP2, MKI67, CBS, MT-CO1, PDGFB, CCKAR, JAK3, EIF4G1, C1QBP, SMAD1,
PLB1, TIMP1, SFRP1, PTGS1, TGFB1, MYCN, CASP3, WRN, MLLT10, MSLN, EIF4E, RDX, MTHFR, MIR21, PTEN, RPS6KB1, MIF, F3, CD8A, NAT2, ALAD, CMM, MIR205, PTHLH, DHFR2,
MDK, UCHL1, THBS1, VEGFA, AP1B1, MCM2, CD274, FGFR3, GFAP, S100A4, FOS, WT1, GGT1, CALM2, DPP8, SESN2, F13A1, CXCR6, PTGS2, AQP5, DPP4, BICRA, SUFU, MIR335, EIF4A2,
CTAG1B, CCND1, STS, ALOX5, OPHN1, PTN, PR@, WNK2, CALM1, ERCC4, SMO, HOXA3, CYP4F3, FCGR3A, PART1, CFL1, KCNMA1, IL2, HRAS, HMGN5, NOS3, MIR190A, HLA-A, TLR4, NBN,
DOT1L, MIR29C, MTR, DSP, EDN1, PLA2G2A, CDK2, ARMC5, SOSTDC1, CD63, CD33, CDKN1A, PPARA, CCR6, LINC02210-CRHR1, CD6, MTRR, CDKN2B, ELAVL1, CAV1, HOXA@, CYP2D6, NPY2R, MN1, H3P12,
TTR, HTC2, PIK3CA, PLAU, GSTP1, TYK2, TFPI2, DCX, HES1, IGF2, AP2B1, FCER1G, EZR, ABCC1, CTAG1A, CCN2, MMUT, HLA-DRB1, LMNA, GSTM3, MMP9, RBMS3, SLC2A1, MIR219A1, CXCL12,
DEFA5, TP73, SMARCB1, TCHP, BCL6, PDGFRB, VIP, UBE2I, MEN1, CCKBR, TOP2A, TNF, MRPL28, NOTCH1, PAK1, LEPR, SLC25A21, ETV6, IGFBP7, MCM4, PTGDS, YAP1, NR3C1, TXNDC16, MCM7,
ERBB3, ACTB, BMP4, ADIPOQ, PRKN, CYP1B1, KLLN, TLE3, RUNX3, PIK3CB, S100A6, HOXA9, S100B, GJB2, CASP8, EPB41L3, CD9, RACGAP1, CALM3, VHL, VDAC2, PTBP1, SAI1, CDKN2A, EGFR,
KRIT1, JAG1, OGA, CKS2, MCM5, CDK4, MLPH, BRIP1, HOXA10, MMP2, TGFA, LAMC2, MMP11, ZBTB7C, VEGFB, EIF5A, PTTG1, SMAD2, APC, TP63, DRD1, GRB2, IFNA2, PDCD10, SPP1,
XDH, S100A10, TYMS, PIK3CG, IL6, MGMT, GJA1, CADM1, YWHAZ, PTGER4, CLDN7, GPX1, WWOX, EGFL6, PDGFA, CCK, CDC50B, ATM, GNRHR, MIR145, CETN2, SUB1, ATRAID, NF1, IL18R1,
CTSL, ODC1, MUL1, NOS1, SEC23B, KMT2A, NOS2, LTBP2, XRCC3, KLK6, PRELP, AKT1, ETS1, MIB1, EPB41, MIA2, NXT1, LGALS3, DAPK1, MUTYH, FGF2, NOTCH2, ANG, BAP1, MT-CO2,
ING2, DLC1, SDHB, BRCA2, AIP, PNO1, MSC, SDHC, MIR200A, MYC, ABCB1, CRHR1

Gene list: Meningioma
